# mRNA capping enzyme complex

Organism: Candida tropicalis MYA-3404
Source: Gene Ontology annotations
Aspect: cellular component
Evidence codes: IEA electronic annotation

A protein complex that consists of an RNA 5' triphosphatase and a guanyl transferase (Cet1p and Ceg1p in S. cerevisiae; Pct1 and Ceg1 in S. pombe) and is involved in mRNA capping.

Genes annotated directly (1):
- CGT1 (mRNA guanylyltransferase): part of, IEA

Identifier: GO:0031533
Parent terms: is a nuclear protein-containing complex
